axonal transport of messenger ribonucleoprotein complex
Mus musculus, Gene Ontology annotations

The directed movement of a messenger ribonucleoprotein complex along microtubules in axons.

Identifier: GO:0099088
Synonyms: axonal transport of mRNA RNP complex
Parent terms: is a axonal transport
Aspect: biological process
Evidence codes: IEA electronic annotation; ISO sequence orthology

Genes annotated directly (1):
- Terf2 (telomeric repeat binding factor 2): involved in, ISO; IEA
